KMS26
Homo sapiens, Harmonizome dataset CCLE Cell Line Gene Expression Profiles

cell line derived from haematopoietic_and_lymphoid_tissue (Cancer Cell Line Encyclopedia)

Set type: cell line
Association: gene-cell line associations by differential expression of gene across cell lines
Measurement: gene expression by microarray

High expression (714):
LINC02909, LOC100289361, SNHG20, TNFRSF13B, BSN-DT, LOC100270804, FLCN, BTN2A2, PHAX, FLJ31104, ADTRP, RBM45, ATMIN, HBS1L, COPS3, H1-4, CDV3, MIR4453HG, DPH5, PRORSD1P, SRBD1, SEPHS1, SLC47A1, UBE2J1, MTMR10,
PINX1, CCT6B, HERPUD1, ISCU, GDAP2, LOC730101, CELSR1, SRPRB, UBB, PQBP1, PITPNB, OR51B6, POC5, OTUD5, DCC, TRPC5, CYP26A1, SPATA45, SLC30A7, C15orf40, TOX4, LOC100272217, CASP8, ELMOD2, HIVEP1,
NPVF, SLC9A9, CMC2, TMEM72-AS1, DNAJC3-DT, MS4A5, LARGE1, XKR6, NCOR1, SLC9B1, MFSD11, ENO1-AS1, UBA5, TXNL1, MMUT, WASHC3, LOC100630918, ZNF624, ZEB1-AS1, PYROXD1, FAM218A, NARS1, SPATA46, UNC50, SELENOK,
ZMAT5, LOC100130100, PRDM5, WDR3, FNDC9, TBL1Y, SEC61B, CEP128, PIGL, TPST2, IER3IP1, WDR41, LOC100505932, HSPA13, TNFRSF17, TRIB1, IGKC, ZCCHC8, LRP2BP, VSTM4, TTC41P, SESN2, H1-3, LINC01023, PIN1P1,
UBE2E1, ASB7, LPIN1, PLD6, IFNAR1, COA5, CRBN, UQCR10, SCNN1B, STBD1, STPG4, PVALB, SNX18, PEX39, FOXO3, PRDM13, LOC554206, HSDL1, BEX5, ST8SIA2, LOC100507670, INTS6-AS1, TRNAU1AP, SEC22B, MTFP1,
ST6GALNAC4, IFT27, SLBP, C6orf120, POU2AF1, USP29, TMEM268, ETFBKMT, KCNQ5, VPS35L, ANKRD36BP2, CCDC91, ZC2HC1B, DEPTOR, ADAMTS17, INPP4A, PIM2, LRRK1, TIMM21, PLRG1, SH3GLB2, LOC100129917, FICD, CENPN, MEPE,
CABLES1, CECR3, ABCB9, B9D1, JARID2-AS1, PSAT1, MGC15885, ACAD10, ALG2, LOC100129617, FLVCR1-DT, VTI1A, LOC730236, TIPARP-AS1, ABCD2, SERF2, NDUFS1, RAD9B, NDUFB8, LOC728175, IL3RA, RAB39B, TOP3A, LOC100506406, MINDY3,
CLYBL, C11orf71, ANAPC16, RRM2, TMEM186, MED18, MBD1, UFSP2, SP2, RBBP5, MEF2C, XBP1, CCDC97, SRRD, RAB36, SEL1L, DUSP22, P2RY8, CASP7, ANO5, TRAM1, CCDC117, PLEKHH3, LTF, ETNK1,
LSMEM2, TFIP11, ERGIC2, LOC646762, UNC13C, ZCCHC18, BFSP2, PIM3, FANCI, MPC1, SMAD2, CASP10, NUDT2, SERP1, MAGEH1, BLTP3A, STX5, DMRTC2, TMCO1, SELENOS, PPP1R15B, STOML3, WNT10A, PATL2, KLLN,
TIMM17A, MSANTD4, UMODL1-AS1, GPANK1, TCF4, VIPR2, TERT, ZBTB38, PPP1R2C, PSME3IP1, SWT1, OR8G2P, MCEE, LYSMD3, PIGM, KATNAL2, GMPPA, C2CD5, ELAC1, TMEM255A, RNF122, MOGAT2, NRG2, KLF2, GFM2,
IL21R, TMEM218, LINC00687, BMP6, HDGFL3, CRYBB1, DRG2, STARD6, CD300LB, SEC11A, AAR2, NEAT1, HCG18, MCPH1, WHRN, NXT2, NDUFA11, TSEN15, KHK, DUSP28, IFNLR1, LOC100506675, MEIG1, ATP5F1A, RTTN,
SUB1, IL27RA, DXO, CDNF, LOC100289230, SH3TC1, NDNF, SRPRA, POMK, SCARB2, ATXN3L, RCCD1, GTSE1-DT, RALY, IKZF3, UBIAD1, SEC11C, SELPLG, MED13L, BMP8B, EPHA6, NLRP11, RASGRP3, GGACT, DNAH6,
PARM1, BMF, SEC61A1, LOC100507599, EXOSC1, NECAB2, HVCN1, DERL3, FSCN3, GHITM, GZF1, TRAV8-6, LOC257396, TMEM175, AMELY, SREBF1, LINC00528, TMCC3, NOPCHAP1, BLOC1S3, CHST15, SLCO3A1, LOC100289495, TMEM116, EDF1,
GOLT1B, ZSWIM7, UBE2E2, PABIR1, PABPC1L2B, MBTPS1, ZNF70, AKAP8L, FRMD6-AS1, ALG5, FMO1, LOC100506379, OR5J2, CD300LG, TAP2, C20orf203, LOC100507291, CAHM, SEC22A, HOMER3, STRBP, GNG7, INHBE, NELFE, TGM7,
KIF21B, FBH1, SNTB1, RNF181, LOC100147773, TXNDC11, FLJ37201, RAB5A, TAF9, CD28, LINC00112, DEMA1, PIP4K2A, CNNM2, LIMD1, GPLD1, PPM1L, POLI, PAQR4, JCHAIN, ATG3, DERL1, PEX5L-AS2, SLC25A5-AS1, KLHL24,
ERCC6L2-AS1, INTS12, UBAC2-AS1, PKP4, DNAJC3, TP53INP1, MINPP1, NDUFAB1, ANGEL2, FBXO9, EDEM1, AIRE, PRPSAP2, NSD2, ETFRF1, LOC100507217, THEMIS, HTR2C, H2AC17, ERP44, JAKMIP1, RBM26-AS1, ME2, LRRC14, SLC22A24,
IQSEC1, FAM209B, PALB2, ATG4A, ACTRT2, ITM2C, CLEC7A, CCDC82, UBQLN1, FMO4, LIFR-AS1, RABGAP1L, TAPBPL, LYG2, FKBP11, MON1B, UBE2B, KRABD5, PLAAT2, SF3B5, CUTA, TTC32, LOC81691, FAM209A, TSHB,
FANCF, HSCB, DRC7, TMEM174, RSPH14, SLC35A5, KCNA3, FAM186B, LOC253573, FAM185A, KRTAP4-6, LOC339666, SLC25A46, MAPKAPK5-AS1, MED21, WDR7, TERF2IP, MYH11, MALT1, JSRP1, ORMDL3, MTMR8, HACL1, KRABD4, AGGF1,
ADM2, HINFP, SRSF8, SREBF2, MZB1, NKAPP1, ICAM1, PLCL2, CMAS, LINC00320, BCL2, SLC25A6, FGF21, STS, LINC02875, HRG, GPRC5D, ASMTL-AS1, NFU1, CFLAR, KRAS, SAR1B, LILRB4, USP38, TTC23,
HECW2, OR6W1P, ZNF267, NMBR, MAF, PTP4A3, COMMD1, BTG2, SLC39A7, VN1R5, DYM, TUG1, UTP3, TAS2R38, LINS1, WSCD1, ALG10B, NFE2L1, C18orf54, DRG1, DSG1, MYBPC2, WBP2NL, SLC14A2, GREB1,
LYSMD4, RIMS3, HTRA2, ASB17, EIF2S1, GTF3C3, POGLUT1, LOC100506446, CCDC163, FGFR1OP2, POLR3C, ZCWPW2, HAX1, ST3GAL5, TAFA5, KCNK12, SNU13, CSTF2T, GRIN3A, ZNF479, NECTIN3-AS1, STT3A, HSD17B8, PRDM1, H1-10,
PPP1R3E, TMEM208, ANKRD23, ITGAD, ZBP1, ELP3, KRTAP4-5, ALKBH5, FRG1, ZNF747, NFIL3, ABI1, C10orf95, LINC00309, CEP350, TRAPPC6A, CCDC32, AMDHD1, FOXN4, AQP8, GOT1, LIME1, ALG10, DRC1, LMAN1,
TXLNGY, GHDC, RPL3L, ELL2, PDK2, GUCY1A1, CFAP68, ERLEC1, MGAT2, KCNK9, ABHD13, LOC100128361, NAT16, MANEA, CBX7, LDLRAP1, MAP1LC3B, ZNF33B, GOLM2, CLIC2, SLAIN1, LZTFL1, LOC643355, GRIK4, PRADC1,
LETM1, C2orf42, KIR2DL4, ATP6V1G1, POU4F1, TNRC6A, PIK3IP1, RNF113A, PITPNC1, CWC25, ZBTB26, EIF2AK3, KIF11, TPO, TIMM44, USP7, CFAP107, PPP1R7, PPP3CC, UBQLN2, LOC286370, UFL1, ATF3, SIL1, MAN1A1,
GAS2, IGKV1D-8, SLC1A4, ATXN2L, FAM30A, MRPS14, UBALD2, SMG7-AS1, PRTN3, ERC2, ERC2-IT1, GPATCH11, RECQL, PDE3B, DNAJB9, LOC284294, VPS33B, C1orf74, CATSPERG, PDE4A, PLPP5, GNAT2, BEST3, GMEB1, VPS37B,
TRDV3, EDEM3, MDH1, TSPEAR, CLEC1A, TATDN3, S1PR1, HDHD2, LOC100507384, ZNF598, NUP210, CLPTM1L, TRAM2, PRRC1, IGLL3P, SPATA42, OOSP2, KLF15, NRCAM, ACY3, TRPM8, TANC1, BOD1L1, TSLIG3A, ERICH6,
PHGDH, ATF6, SPEN-AS1, IGF2R, WDPCP, KRTAP9-9, TBCEL, CXXC4, HTATSF1P2, GID4, IFI27L1, ARMCX3, SLU7, UBE2QL1, LOC100652931, LINC00339, LINC00051, SSR1, PIAS2, VWA8, NRG3, SRGAP3-AS2, CISD1, ERI2, DAPK1,
TMPRSS12, CATSPERD, TOR3A, FOXO4, C1orf21, LOC150051, LOC100507156, TBX22, OTUD1, PSKH1, CREBRF, EIF2B1, HMCES, MMD2, DPY19L2P3, JHY, ZC3H11D, MAP3K19, MIR600HG, LINC00467, APOBEC4, CHST12, ADAM2, TRNT1, DRC3,
PDK1, BEX2, MDM4, LINC00029, ENPP4, NIF3L1, DAZAP1, ENPP2, GP2, RNF103, RAB9A, DCTN5, CRYBB2P1, HSP90B1

Low expression (266):
AP4M1, FSCN2, CNIH4, HUS1, DCANP1, IFT56, LIMA1, DGAT1, UXS1, IARS2, MIOS, CLUL1, STK25, TAF1A, MAP4K2, DHRS7, SMYD2, CFAP36, LOC100506790, PRXL2B, TNNC2, USP24, MRGBP, LIMK1, TUBB4B,
TLCD3A, PKN2, EIF4G2, ZNF227, NOXA1, SFXN3, AKR1D1, ZNF268, SLC25A22, TRMT11, DPP3, POMGNT1, CHCHD6, CHLSN, MAST2, TSPO, PNKP, SNAPC1, BAZ2B, APOBEC3B, DNM1, MAPKAPK2, MAP4K5, IKZF4, EPN1,
EIF2AK2, RGL2, SDCCAG8, ACTN1, RRAGA, SERPINB6, ACER3, FHIP2B, FRS2, ATP4A, FDXR, MRPS26, FLNB, SETD4, B3GALNT2, COQ6, HACD3, ZBTB4, KIF9, TUBA1C, FBXO28, SPAG7, SWAP70, MARK2, POMT1,
GPR12, ARMC9, HPR, KTN1, POLN, ATP6V1E1, COPS7A, URGCP, DNAAF5, ZFAS1, UNC119, DRC4, MOV10, CNN3, SEPTIN9, NTPCR, ANLN, TBC1D9B, ZBTB17, AHCTF1, DBN1, PDLIM7, CFDP1, EFR3A, MTHFD1,
TENT4A, DNAJC5, GFUS, ZNF77, SNAP47, B3GNT1, GMFB, ASIP, FAF1, BCL7C, DOP1B, PAK1, WNT3, MLLT11, PPDPF, NAXD, SLC2A6, STAU1, ASAP1, OTUB1, LTBP3, SLC67A1, AHCYL1, NME4, CLTA,
IFT22, SCCPDH, ATP13A2, NLRP13, ZNF74, ASPA, LOC100505570, MEAF6, PLEKHB2, LPGAT1, ZNRF1, RAC1, TSPAN6, QTGAL, MRPL11, CORO1B, ANKFY1, TARBP1, SAV1, SGCG, ZNF225, PTOV1, SUMO4, RUSC1, PGLS,
RFNG, CDKN2C, ARMCX5-GPRASP2, MED15, ZNFX1, TPI1, CHD3, IFT54, PGF, MCRS1, VAT1, IQCE, PHLDA2, AP2A2, SYNJ2BP, WDR26, ZC3H8, IPO7, GPR146, G2E3, YWHAE, TSEN34, F11, LAMTOR1, MEN1,
SKI, SPIDR, CEP57L1, MOB1B, ICAM3, DNAJA1, EXOC5, CDR2L, TBC1D2B, RIPOR1, SNX19, DOCK7, ARMCX5, SLC25A3, PANK1, HSP90AA1, NEURL4, SCO1, NECTIN2, AGPAT2, LCLAT1, SSX2IP, CMSS1, RBM34, SPDYE1,
POP1, YWHAB, CENPB, C2CD4A, ADCY9, ACTG1, FBXO44, EIF5, ZNF30, IAH1, SELENOW, GAA, RNF130, HLTF, SRD5A3, ACOT7, PPP1R13L, MICALL1, SLC44A2, PRMT2, TSR1, NDST1, SLC29A4, IPO4, NUP133,
LOC340017, DGCR5, TRIP12, ZYG11B, PELI3, ATP9A, PHRF1, MED30, PTPN9, RTKN, SGSM2, GLMN, RBCK1, BMPR2, RGS19, ZNF155, CNIH1, DENND6A, NQO1, DLST, ZNF57, TPM1, FKBP3, CD81, EPHA2,
PSRC1, ADCK2, RNF19B, TUBA1B, ABCD3, PITPNA, MTA3, ARL13B, RARS1, LOC100507547, TMEM134, UBE2F, CCS, EGLN1, CYFIP1, PSCA
